congenital disorder of glycosylation type IIy
Xenopus laevis, Alliance of Genome Resources disease annotations

A congenital disorder of glycosylation type II that is characterized by poor overall growth and global developmental delay with impaired intellectual development and that has material basis in compound heterozygous mutations in the GET4 gene on chromosome 7p22.

Identifier: DOID:0051052
Synonyms: CDG2Y; CDG IIy; CDGIIY
Parent terms: is a congenital disorder of glycosylation type II; is a autosomal recessive disease
Evidence codes: IEA electronic annotation

Associated genes (2):
- get4.S (golgi to ER traffic protein 4 S homeolog): implicated via orthology, IEA based on GET4 (Hsa)
- get4.L (golgi to ER traffic protein 4 L homeolog): implicated via orthology, IEA based on GET4 (Hsa)
